post-embryonic development (GO:0009791)
Homo sapiens, miEAA, GO Annotations indirect mature

microRNAs (57):
hsa-miR-186-5p, hsa-miR-7973, hsa-miR-6868-3p, hsa-miR-125b-5p, hsa-miR-3941, hsa-miR-593-3p, hsa-miR-4632-3p, hsa-miR-7108-3p, hsa-miR-4421, hsa-let-7i-5p, hsa-miR-1248, hsa-miR-146b-3p, hsa-miR-8485, hsa-miR-603, hsa-miR-124-3p, hsa-miR-92a-3p, hsa-miR-6888-3p, hsa-miR-1-3p, hsa-miR-4707-3p, hsa-miR-3189-3p, hsa-miR-5699-3p, hsa-miR-339-5p, hsa-miR-5196-5p, hsa-miR-329-3p, hsa-miR-1225-3p,
hsa-miR-141-3p, hsa-miR-615-3p, hsa-miR-4789-3p, hsa-miR-3182, hsa-miR-423-3p, hsa-miR-449b-3p, hsa-miR-4789-5p, hsa-miR-4786-3p, hsa-miR-362-3p, hsa-miR-4420, hsa-miR-302c-5p, hsa-miR-6895-3p, hsa-miR-4743-3p, hsa-miR-181b-2-3p, hsa-miR-181b-3p, hsa-miR-6845-3p, hsa-miR-200a-3p, hsa-miR-4667-3p, hsa-miR-450a-1-3p, hsa-miR-1180-5p, hsa-miR-7114-3p, hsa-miR-552-5p, hsa-miR-1237-3p, hsa-miR-6818-3p, hsa-miR-4433b-5p,
hsa-miR-4725-5p, hsa-miR-4747-5p, hsa-miR-6808-3p, hsa-miR-671-5p, hsa-miR-34c-3p, hsa-miR-6779-3p, hsa-miR-19b-1-5p
